# Abnormal Startle Reflex (MP:0001486)

Organism: Mus musculus
Source: Enrichr library KOMP2 Mouse Phenotypes 2022
Set type: genes associated with a phenotype
Resource: https://www.mousephenotype.org/

Genes (84):
- Nptn (neuroplastin)
- Mysm1 (myb-like, SWIRM and MPN domains 1)
- Lat (linker for activation of T cells)
- Map3k1 (mitogen-activated protein kinase kinase kinase 1)
- Slc38a10 (solute carrier family 38, member 10)
- C1qc (complement component 1, q subcomponent, C chain)
- Tmem116 (transmembrane protein 116)
- Elmod1 (ELMO/CED-12 domain containing 1)
- Strbp (spermatid perinuclear RNA binding protein)
- C1qtnf1 (C1q and tumor necrosis factor related protein 1)
- Mon1a (MON1 homolog A, secretory traffciking associated)
- Slc44a2 (solute carrier family 44, member 2)
- Palm3 (paralemmin 3)
- Klhdc7b (kelch domain containing 7B)
- Ylpm1 (YLP motif containing 1)
- Nodal (nodal growth differentiation factor)
- Baiap2l2 (BAI1-associated protein 2-like 2)
- Timp2 (tissue inhibitor of metalloproteinase 2)
- Sprr1a (small proline-rich protein 1A)
- Hhatl (hedgehog acyltransferase-like)
- Cdin1 (CDAN1 interacting nuclease 1)
- Kcne1 (potassium voltage-gated channel, Isk-related subfamily, member 1)
- Ctsa (cathepsin A)
- Itch (itchy, E3 ubiquitin protein ligase)
- Tmem51 (transmembrane protein 51)
- Lmod3 (leiomodin 3 (fetal))
- Kcnj16 (potassium inwardly-rectifying channel, subfamily J, member 16)
- Smg6 (SMG6 nonsense mediated mRNA decay factor)
- Phf3 (PHD finger protein 3)
- Ust (uronyl-2-sulfotransferase)
- Ankrd11 (ankyrin repeat domain 11)
- Tiprl (TIP41, TOR signalling pathway regulator-like (S. cerevisiae))
- Irf4 (interferon regulatory factor 4)
- Tmtc4 (transmembrane and tetratricopeptide repeat containing 4)
- Spred1 (sprouty protein with EVH-1 domain 1, related sequence)
- Apmap (adipocyte plasma membrane associated protein)
- Septin8 (septin 8)
- Usp53 (ubiquitin specific peptidase 53)
- Fgf11 (fibroblast growth factor 11)
- Mecom (MDS1 and EVI1 complex locus)
- Fgf20 (fibroblast growth factor 20)
- Cep85l (centrosomal protein 85-like)
- Fshr (follicle stimulating hormone receptor)
- Nedd4l (neural precursor cell expressed, developmentally down-regulated gene 4-like)
- Eps8l2 (EPS8-like 2)
- Tox (thymocyte selection-associated high mobility group box)
- Otogl (otogelin-like)
- Celsr1 (cadherin, EGF LAG seven-pass G-type receptor 1)
- Prkcsh (protein kinase C substrate 80K-H)
- Aldh2 (aldehyde dehydrogenase 2, mitochondrial)
- B9d1 (B9 protein domain 1)
- Slc17a8 (solute carrier family 17 (sodium-dependent inorganic phosphate cotransporter), member 8)
- Myo6 (myosin VI)
- Marveld2 (MARVEL (membrane-associating) domain containing 2)
- Tmem183a (transmembrane protein 183A)
- Sun1 (Sad1 and UNC84 domain containing 1)
- Wdr45 (WD repeat domain 45)
- Grxcr1 (glutaredoxin, cysteine rich 1)
- Atp8b1 (ATPase, class I, type 8B, member 1)
- Fgf7 (fibroblast growth factor 7)
- Cldn9 (claudin 9)
- Calcoco1 (calcium binding and coiled coil domain 1)
- Fbxo11 (F-box protein 11)
- Tnfaip8l1 (tumor necrosis factor, alpha-induced protein 8-like 1)
- Mx2 (MX dynamin-like GTPase 2)
- Tomm40 (translocase of outer mitochondrial membrane 40)
- Rab11fip3 (RAB11 family interacting protein 3 (class II))
- Baz1b (bromodomain adjacent to zinc finger domain, 1B)
- Nfya (nuclear transcription factor-Y alpha)
- Tardbp (TAR DNA binding protein)
- Xylb (xylulokinase homolog (H. influenzae))
- Tpo (thyroid peroxidase)
- Myh1 (myosin, heavy polypeptide 1, skeletal muscle, adult)
- Cib2 (calcium and integrin binding family member 2)
- Adgrv1 (adhesion G protein-coupled receptor V1)
- Dock4 (dedicator of cytokinesis 4)
- Orc5 (origin recognition complex, subunit 5)
- Ctnnb1 (catenin beta 1)
- Tmem255b (transmembrane protein 255B)
- Clrn1 (clarin 1)
- Cdkn1b (cyclin dependent kinase inhibitor 1B)
- Tmie (transmembrane inner ear)
- Gramd1c (GRAM domain containing 1C)
- Vopp1 (vesicular, overexpressed in cancer, prosurvival protein 1)
